GO term: cellular response to nutrient
Species: Saccharomyces cerevisiae S288C
Database: Gene Ontology annotations
Description: Any process that results in a change in state or activity of a cell (in terms of movement, secretion, enzyme production, gene expression, etc.) as a result of a nutrient stimulus.
Identifier: GO:0031670
Parent terms: is a response to nutrient; is a cellular response to nutrient levels; is a cellular response to chemical stimulus
Child terms with annotated genes: carbon catabolite regulation of transcription (9); cellular response to methionine (1); catabolite repression (3); nitrogen catabolite regulation of transcription (2)
Aspect: biological process
Evidence codes: IDA direct assay; IMP mutant phenotype

Genes annotated directly (2):
- LSO2 (Lso2p): involved in, IMP PMID:30208026
- DCS2 (5'-(N(7)-methyl 5'-triphosphoguanosine)-(mRNA) diphosphatase): involved in, IDA PMID:16963086

Complexes and other annotated entities (1):
- cAMP-dependent protein kinase complex variant 1: involved in, IMP PMID:38446618

Further genes annotated to more specific terms (12):
CBF1 RAS2 GAL3 DAL80 GAL80 SRB8 GAL1 SNF5 GZF3 ERT1 SSN8 GAL4
